Organism: Gallus gallus
Source: Gene Ontology annotations
Aspect: molecular function
Evidence codes: IBA biological aspect of ancestor; IEA electronic annotation

Genes annotated directly (1):
- SLC7A11 (solute carrier family 7 member 11): enables, IBA; IEA

GO term: cystine:glutamate antiporter activity
Enables the transfer of a solute or solutes from one side of a membrane to the other according to the reaction: cystine(out) + glutamate(in) = cystine(in) + glutamate(out).
Identifier: GO:0015327
Parent terms: is a sulfur amino acid transmembrane transporter activity; is a L-glutamate transmembrane transporter activity; is a antiporter activity; is a modified amino acid transmembrane transporter activity
